acromegaly
Homo sapiens, Harmonizome dataset GAD Gene-Disease Associations

A disease of metabolism that has_material_basis_in excessive growth hormone production which results_in enlargement located_in limb. (Human Disease Ontology, DOID_2449)

Set type: disease
Association: gene-disease associations curated from genetic association studies
Measurement: genetic association by data aggregation from genome-wide association and other genetic association studies

Genes (7):
- AGT (angiotensinogen)
- AGTR1 (angiotensin II receptor type 1)
- GHR (growth hormone receptor)
- IGF1 (insulin like growth factor 1)
- IGFBP3 (insulin like growth factor binding protein 3)
- SSTR2 (somatostatin receptor 2)
- SSTR5 (somatostatin receptor 5)
